Organism: Homo sapiens
Source: Harmonizome dataset GeneRIF Biological Term Annotations
Set type: biological term
Association: gene-biological term associations from literature-supported statements describing functions of genes
Measurement: association by literature curation

Genes (33):
- ALPI (alkaline phosphatase, intestinal)
- BAK1 (BCL2 antagonist/killer 1)
- BCL2 (BCL2 apoptosis regulator)
- CCN2 (cellular communication network factor 2)
- CD44 (CD44 molecule (IN blood group))
- CD59 (CD59 molecule (CD59 blood group))
- CLDN2 (claudin 2)
- CLDN3 (claudin 3)
- CXCL8 (C-X-C motif chemokine ligand 8)
- CXCR3 (C-X-C motif chemokine receptor 3)
- FAS (Fas cell surface death receptor)
- FASLG (Fas ligand)
- FCGR2A (Fc gamma receptor IIa)
- GH1 (growth hormone 1)
- HLA-DQA1 (major histocompatibility complex, class II, DQ alpha 1)
- HLA-DQB1 (major histocompatibility complex, class II, DQ beta 1)
- IFNG (interferon gamma)
- IFNGR2 (interferon gamma receptor 2)
- IGF1 (insulin like growth factor 1)
- IL10 (interleukin 10)
- IL12B (interleukin 12B)
- IL18RAP (interleukin 18 receptor accessory protein)
- IL2 (interleukin 2)
- IL21 (interleukin 21)
- MYO9B (myosin IXB)
- PARD3 (par-3 family cell polarity regulator)
- PARP1 (poly(ADP-ribose) polymerase 1)
- PPP1CA (protein phosphatase 1 catalytic subunit alpha)
- PRKCD (protein kinase C delta)
- STAT1 (signal transducer and activator of transcription 1)
- TAGAP (T cell activation RhoGTPase activating protein)
- TGM2 (transglutaminase 2)
- TNF (tumor necrosis factor)

Gene set: coeliac
